Organism: Schizosaccharomyces pombe
Source: PomBase single-locus phenotype annotations

Genes whose perturbation gives this phenotype (2):
- pcn1 (DNA polymerase delta processivity factor): pcn1-K164R (amino_acid_mutation, Not assayed or wild type, Chromatin immunoprecipitation experiment) PMID:28481910
- rhp18 (postreplication repair E3 ubiquitin-protein ligase): rhp18delta (deletion, microscopy) PMID:28481910

Phenotype: decreased protein localization to chromatin during mitotic DNA replication
A cell phenotype observed in the vegetative growth phase of the life cycle in which the localization of a protein to chromatin is decreased during mitotic DNA replication.
Identifier: FYPO:0006032
Synonyms: decreased protein localisation to chromatin during mitotic DNA replication; decreased protein localization to chromatin during DNA replication during vegetative growth; reduced protein localization to chromatin during mitotic DNA replication
Parent terms: is a decreased protein localization to chromatin during vegetative growth
